Compound: PALMATINE
Species: Homo sapiens
Database: Probes & Drugs

Targets (14):
- ACHE (acetylcholinesterase (Yt blood group)): biochemical pActivity 5.77
- KDM4E (lysine demethylase 4E): biochemical pActivity 4.55
- CYP2D6 (cytochrome P450 family 2 subfamily D member 6 (gene/pseudogene)): biochemical pActivity 4.9
- KDM1A (lysine demethylase 1A): biochemical pActivity 4.91
- HIF1A (hypoxia inducible factor 1 subunit alpha): biochemical pActivity 4.9
- CYP3A4 (cytochrome P450 family 3 subfamily A member 4): biochemical pActivity 5.22
- RAD52 (RAD52 DNA repair protein): biochemical pActivity 5.29
- LMNA (lamin A/C): biochemical pActivity 6.3
- XK (X-linked Kx blood group antigen, Kell and VPS13A binding protein): biochemical pActivity 4.51
- AMPC: biochemical pActivity 5.25
- MAPK1 (mitogen-activated protein kinase 1): biochemical pActivity 8.1
- MAPT (microtubule associated protein tau): biochemical pActivity 4.75
- FBXO3 (F-box protein 3): biochemical pActivity 4.82
- EP300 (EP300 lysine acetyltransferase): biochemical pActivity 5.98; cellular pActivity 5.98
